Organism: Homo sapiens
Source: DisGeNET, all sources
Class: Disease or Syndrome

Score 0.3 or more (3):
SLC9A3, SLC6A14, SLC26A9

Score 0.1 to 0.3 (55):
IL10, PTGS2, EDNRB, IL6, RET, APC, CTLA4, CTNNB1, CD55, ECE1, EDN3, ERCC2, F5, GDNF, HLA-DPA1, HLA-DPB1, INHBA, JAK2, JAK3, KIT, MEFV, MITF, MT-CO1, MT-CO2, MT-CO3,
MT-ND1, MT-ND4, MT-ND5, MT-ND6, MT-TF, MT-TH, MT-TL1, MT-TQ, MT-TS1, MT-TS2, MT-TW, MVK, MYC, NOTCH3, NRTN, PDGFRA, PDGFRB, PRTN3, SDHA, SDHB, SDHC, SDHD, SOX10, STK11, TBCE,
TNFRSF1A, SEMA3C, PTPN22, NOD2, SEMA3D

Score below 0.1, mostly text-mined (29):
CFTR, BDNF, ALB, BMP4, CLCA1, CRP, GGT1, GUCA2B, GUCY2C, KDR, SMAD1, KITLG, NGF, RMRP, SST, TYMS, LAP, PTGES, TREH, ACSBG1, WDR11, CHPT1, RAPH1, DHDDS, BDNF-AS,
GGTLC5P, GGTLC3, GGT2P, GGTLC4P

Disease: Intestinal Obstruction
UMLS: C0021843
